Organism: Caenorhabditis elegans
Source: WormBase anatomy annotations
Further genes annotated only to more specific terms: 4524

Genes expressed here (10):
- nep-21 (Neprilysin-2;Neprilysin-21): WBPaper00004584
- marc-3 (E3 ubiquitin-protein ligase marc-3): partial, WBPaper00025169
- srw-145 (G-protein coupled receptors family 1 profile domain-containing protein): WBPaper00053510
- smp-1 (Sema domain-containing protein;Semaphorin-1A): partial, WBPaper00005258
- hum-7 (Unconventional myosin-IXa-like): WBPaper00055566
- abts-1 (Anion exchange protein): WBPaper00038249
- txt-17 (transcellular chaperone signaling (x)cross tissue): WBPaper00066376
- sru-17 (Serpentine Receptor, class U): uncertain, WBPaper00053510
- lips-7 (LIPaSe related;Triacylglycerol lipase): uncertain, WBPaper00046138
- age-1 (Phosphatidylinositol 3-kinase age-1): uncertain, WBPaper00041188

Structure: accessory cell
cells that support sensory neurons, similar to glial cells in vertebrates. A category which collectively refers to socket cells, sheath cells, and structural cells, or their processes.  All of these cells extend long processes which serve a supporting role, rather like glia, to form a protective environment around sensory neuron endings.  In addition, some of these cells extend broad thin processes from their somata which wrap around neuronal ganglia, again in a glia-like fashion
Identifier: WBbt:0005762
Parent terms: is a Cell; part of nervous system
Child terms with annotated genes: GLR (1358); socket cell (1661); neuronal sheath cell (2872)
